Oryzias curvinotus: curated Gene Ontology annotations
Source: UniProt-GOA
Evidence codes: ISS sequence or structural similarity

RNA polymerase II CTD heptapeptide repeat kinase activity (molecular function, GO:0008353)
- cdk1 (Cyclin-dependent kinase 1): enables, ISS

cyclin-dependent protein serine/threonine kinase activity (molecular function, GO:0004693)
- cdk1: enables, ISS

protein serine kinase activity (molecular function, GO:0106310)
- cdk1: enables, ISS

G2/M transition of mitotic cell cycle (biological process, GO:0000086)
- cdk1: involved in, ISS

nucleus (cellular component, GO:0005634)
- cdk1: located in, ISS
